Organism: Drosophila melanogaster
Source: FlyEnrichr library GO Biological Process 2018
Set type: genes annotated to a Gene Ontology biological process

Genes (21):
Alk, AMPKalpha, Cad96Ca, CG10177, CG10738, Erk7, foxo, gig, Iml1, mbt, Myb, Nprl2, Nprl3, pbl, Pten, RhoGAP1A, RhoGAPp190, Sema1a, stg, Thor, Tsc1

Set: negative regulation of cell size (GO:0045792)
